Disease: Congenital myasthenic syndrome due to defects in endplate development and maintenance
Species: Homo sapiens
Database: Orphanet rare diseases and associated genes
Identifier: ORPHA:716825
Parent terms: is a Postsynaptic congenital myasthenic syndrome

Associated genes (4):
- AGRN (agrin): disease-causing germline mutation(s), PMID:22205389 PMID:19631309 PMID:20301347
- DOK7 (docking protein 7): disease-causing germline mutation(s), PMID:20301347
- LRP4 (LDL receptor related protein 4): disease-causing germline mutation(s), PMID:24234652
- MUSK (muscle associated receptor tyrosine kinase): disease-causing germline mutation(s), PMID:20301347
